Organism: Mus musculus
Source: Alliance of Genome Resources disease annotations
Evidence codes: IEA electronic annotation

Associated genes (1):
- Gp1ba (glycoprotein 1b, alpha polypeptide): implicated via orthology, IEA based on GP1BA (Hsa)

Disease: Bernard-Soulier syndrome type A2
A Bernard-Soulier syndrome characterized by autosomal dominant inheritance of mild to moderate bleeding tendency, thrombocytopenia, and an increased mean platelet size that has material basis in heterozygous mutations in the GP1BA gene on chromosome 17p.
Identifier: DOID:0111059
Synonyms: Bernard-Soulier syndrome, type A2, autosomal dominant; BSSA2
Parent terms: is a Bernard-Soulier syndrome
